Organism: Homo sapiens
Source: Harmonizome dataset HMDB Metabolites of Enzymes
Set type: metabolite
Association: protein-metabolite associations by manual literature curation
Measurement: association by literature curation

Genes (34):
- APOA1 (apolipoprotein A1)
- APOA4 (apolipoprotein A4)
- APOA5 (apolipoprotein A5)
- APOB (apolipoprotein B)
- APOC3 (apolipoprotein C3)
- APOE (apolipoprotein E)
- CD36 (CD36 molecule (CD36 blood group))
- CEL (carboxyl ester lipase)
- CES1 (carboxylesterase 1)
- CETP (cholesteryl ester transfer protein)
- CPT1A (carnitine palmitoyltransferase 1A)
- CPT1B (carnitine palmitoyltransferase 1B)
- CPT2 (carnitine palmitoyltransferase 2)
- DGAT1 (diacylglycerol O-acyltransferase 1)
- DGAT2 (diacylglycerol O-acyltransferase 2)
- LIPA (lipase A, lysosomal acid type)
- LIPC (lipase C, hepatic type)
- LIPE (lipase E, hormone sensitive type)
- LIPF (lipase F, gastric type)
- LIPG (lipase G, endothelial type)
- LPL (lipoprotein lipase)
- MGLL (monoglyceride lipase)
- MOGAT1 (monoacylglycerol O-acyltransferase 1)
- MOGAT2 (monoacylglycerol O-acyltransferase 2)
- MOGAT3 (monoacylglycerol O-acyltransferase 3)
- MTTP (microsomal triglyceride transfer protein)
- P4HB (prolyl 4-hydroxylase subunit beta)
- PLB1 (phospholipase B1)
- PNLIP (pancreatic lipase)
- PNLIPRP1 (pancreatic lipase related protein 1)
- PNLIPRP2 (pancreatic lipase related protein 2 (gene/pseudogene))
- PNPLA3 (patatin like domain 3, 1-acylglycerol-3-phosphate O-acyltransferase)
- PNPLA4 (patatin like domain 4, phospholipase and triacylglycerol lipase)
- SLC27A1 (solute carrier family 27 member 1)

Gene set: TG(22:6(4Z,7Z,10Z,13Z,16Z,19Z)/22:4(7Z,10Z,13Z,16Z)/22:6(4Z,7Z,10Z,13Z,16Z,19Z))
Link: http://www.hmdb.ca/metabolites/HMDB55935
